Relations of Homo sapiens C1orf127 in curated interaction databases, through Pathway Commons

C1orf127 interacts with CCT3 (IntAct/BioGRID) [PMID 28514442, 33961781]; CCT6B (IntAct/BioGRID) [PMID 28514442, 33961781]; PADI3 (BioGRID) [PMID 33961781].